Relations of Homo sapiens XYLT1 in MSigDB transcription factor motif sets, through Pathway Commons

XYLT1 has its expression controlled by ESRRA; ITGAL; JUN; MYOG; NR1H4; SF1; TCF3.